Organism: Homo sapiens
Source: Harmonizome dataset DISEASES Text-mining Gene-Disease Association Evidence Scores
Set type: disease
Association: gene-disease associations from automated text-mining of biomedical literature
Measurement: association by text-mining

Genes (176):
TRIM21, RO60, HSPG2, SSB, TNFSF13B, CD79A, BPIFA2, AQP5, UBR3, CXCL13, CD4, GOLIM4, AQP4, LYZ, HNRNPA3, HLA-DRB1, KLK13, STAT4, FAM167A, B2M, CXCR3, LTF, RPS20, TRIM71, RBM14,
CA2, CXCL10, VARS1, NCR3, SLC25A30, DYNC1I2, NUMA1, CXCR5, SSRP1, CENPH, ALPG, ALPP, ALPL, CA6, COLQ, CENPC, SSNA1, CENPB, BLK, CCL19, ICAM4, CLDN1, MALT1, MUC16, CRP,
CALR, TNF, STIM2, PXK, PHRF1, LY9, FAM3B, CCL21, PTPN22, ID3, WAC, SARDH, CD19, HNRNPA1, BANK1, VIP, HMCN1, IL2RA, PRDX6, TRIM27, USO1, FEZF1, HNRNPL, AICDA, CTSB,
FEZF2, CLDN2, ERV3-1, RAB5A, FASLG, CD40, TRIM5, BIRC3, TGM4, IGHV3-9, CLDN7, ALB, RPL22, BMAL2, BMF, TNFAIP3, IRF7, TLX1, APOH, MUC1, IFNA1, PRTN3, CLN3, SELL, MMP9,
ACTA1, PRL, SNRNP70, IFIT3, IFI16, OCLN, WDR11, CD27, TJP1, KEAP1, SNRPA, CD5, CENPS, HECA, LTB, OSMR, HLA-B, CAND2, ZP3, PCNA, KLK1, BTLA, CD72, MUC7, RNASEH2A,
WDFY2, HLA-A, IFI44L, IFNAR2, TNXB, MYRF, MX1, HLA-C, SH2D1A, MIP, BCL6, TNXA, BPGM, RING1, CD40LG, PGAM2, FCGR3B, RSPO1, SIGLEC10, TIRAP, F11R, CD58, NPS, IRF1, TGFB1,
OR13F1, F2, ACRV1, BLOC1S6, IL1B, GSN, IFI44, ACP1, NT5C, HNRNPDL, LTBR, DUT, IL4, NELFCD, ICAM1, B3GAT1, CD3D, DCD, PGAM1, IL6, HNRNPC, IL18BP, LAMB2, PSIP1, BBOX1,
VIPR1

Set: sjogren's syndrome
A hypersensitivity reaction type II disease that involves attack of immune cells which destroy the exocrine glands that produce tears and saliva. (Human Disease Ontology, DOID_12894)
